Organism: Xenopus tropicalis
Source: Alliance of Genome Resources disease annotations
Evidence codes: IEA electronic annotation

Associated genes (1):
- trps1 (transcriptional repressor GATA binding 1): implicated via orthology, IEA based on TRPS1 (Hsa)

Disease: trichorhinophalangeal syndrome type III
A syndrome that is characterized by sparse hair, beaked nose, long upper lip, and severe metacarpophalangeal shortening and has material basis in heterozygous mutation in the TRPS1 gene on chromosome 8q23.
Identifier: DOID:0080376
Synonyms: Sugio-Kajii syndrome; trichorhinophalangeal syndrome type 3; TRPS3
Parent terms: is a autosomal dominant disease; is a hair disease; is a Congenital Foot Deformities; is a Facies; is a Congenital Hand Deformities; is a Trichorhinophalangeal Syndrome
